hepatoerythropoietic porphyria
Homo sapiens, GenCC gene-disease validity submissions

Identifier: MONDO:0019799

Genes (1):
- UROD (uroporphyrinogen decarboxylase): supportive (autosomal recessive, Orphanet) PMID:17240319 PMID:21668429
